Organism: Homo sapiens
Source: Enrichr library CCLE Proteomics 2020
Set type: proteins with high abundance in a cell line or tissue by mass spectrometry
Resource: https://portals.broadinstitute.org/ccle

Genes (130):
- ABR (ABR activator of RhoGEF and GTPase)
- ACADL (acyl-CoA dehydrogenase long chain)
- ACOT9 (acyl-CoA thioesterase 9)
- ADH6 (alcohol dehydrogenase 6 (class V))
- ALPL (alkaline phosphatase, biomineralization associated)
- AMOTL2 (angiomotin like 2)
- AMPD3 (adenosine monophosphate deaminase 3)
- ANKRD13B (ankyrin repeat domain 13B)
- ANKRD13D (ankyrin repeat domain 13D)
- APOBEC3C (apolipoprotein B mRNA editing enzyme catalytic subunit 3C)
- APOBEC3F (apolipoprotein B mRNA editing enzyme catalytic subunit 3F)
- ARHGAP10 (Rho GTPase activating protein 10)
- ASAP1 (ArfGAP with SH3 domain, ankyrin repeat and PH domain 1)
- ATXN10 (ataxin 10)
- C2CD2 (C2 calcium dependent domain containing 2)
- CA4 (carbonic anhydrase 4)
- CCBE1 (collagen and calcium binding EGF domains 1)
- CCDC102B (coiled-coil domain containing 102B)
- CDK17 (cyclin dependent kinase 17)
- CPT1C (carnitine palmitoyltransferase 1C)
- CUL4B (cullin 4B)
- CYLD (CYLD lysine 63 deubiquitinase)
- DACH2 (dachshund family transcription factor 2)
- DAGLB (diacylglycerol lipase beta)
- DLC1 (DLC1 Rho GTPase activating protein)
- DLGAP1 (DLG associated protein 1)
- DNAJB12 (DnaJ heat shock protein family (Hsp40) member B12)
- DNAJB4 (DnaJ heat shock protein family (Hsp40) member B4)
- DNASE1L1 (deoxyribonuclease 1 like 1)
- DNMBP (dynamin binding protein)
- DOLK (dolichol kinase)
- DPF3 (double PHD fingers 3)
- DPYD (dihydropyrimidine dehydrogenase)
- DTWD1 (DTW motif tRNA-uridine aminocarboxypropyltransferase 1)
- DYSF (dysferlin)
- EFHC1 (EF-hand domain containing 1)
- EIF2AK4 (eukaryotic translation initiation factor 2 alpha kinase 4)
- EML5 (EMAP like 5)
- EPG5 (ectopic P-granules 5 autophagy tethering factor)
- ERAP2 (endoplasmic reticulum aminopeptidase 2)
- ERBIN (erbb2 interacting protein)
- ETS1 (ETS proto-oncogene 1, transcription factor)
- EVI2A (ecotropic viral integration site 2A)
- FADS3 (fatty acid desaturase 3)
- FBLN7 (fibulin 7)
- FGD6 (FYVE, RhoGEF and PH domain containing 6)
- FGF13 (fibroblast growth factor 13)
- FLNB (filamin B)
- FMO4 (flavin containing dimethylaniline monoxygenase 4)
- FOXD3 (forkhead box D3)
- GAL3ST2 (galactose-3-O-sulfotransferase 2)
- GCNT2 (glucosaminyl (N-acetyl) transferase 2 (I blood group))
- GLTPD2 (glycolipid transfer protein domain containing 2)
- GM2A (ganglioside GM2 activator)
- GYPC (glycophorin C (Gerbich blood group))
- HERC1 (HECT and RLD domain containing E3 ubiquitin protein ligase family member 1)
- HEXD (hexosaminidase D)
- HPD (4-hydroxyphenylpyruvate dioxygenase)
- IGSF10 (immunoglobulin superfamily member 10)
- IL15RA (interleukin 15 receptor subunit alpha)
- IL1A (interleukin 1 alpha)
- IL1B (interleukin 1 beta)
- IPMK (inositol polyphosphate multikinase)
- IRAK2 (interleukin 1 receptor associated kinase 2)
- ITGA2B (integrin subunit alpha 2b)
- KIAA1549L (KIAA1549 like)
- KLHL25 (kelch like family member 25)
- LACTB (lactamase beta)
- LOXL1 (lysyl oxidase like 1)
- LRP1B (LDL receptor related protein 1B)
- LRRC7 (leucine rich repeat containing 7)
- MACF1 (microtubule actin crosslinking factor 1)
- MAMLD1 (mastermind like domain containing 1)
- MAP4K5 (mitogen-activated protein kinase kinase kinase kinase 5)
- MATN2 (matrilin 2)
- MLXIPL (MLX interacting protein like)
- MTMR1 (myotubularin related protein 1)
- MYADM (myeloid associated differentiation marker)
- MYH9 (myosin heavy chain 9)
- MYL9 (myosin light chain 9)
- MYO3B (myosin IIIB)
- NEDD4L (NEDD4 like E3 ubiquitin protein ligase)
- NLRP10 (NLR family pyrin domain containing 10)
- OCC1
- OLFM4 (olfactomedin 4)
- OPHN1 (oligophrenin 1)
- ORAI1 (ORAI calcium release-activated calcium modulator 1)
- PACS1 (phosphofurin acidic cluster sorting protein 1)
- PDE1C (phosphodiesterase 1C)
- PICALM (phosphatidylinositol binding clathrin assembly protein)
- PIDD1 (p53-induced death domain protein 1)
- PKD1 (polycystin 1, transient receptor potential channel interacting)
- PLCB2 (phospholipase C beta 2)
- PRPS1 (phosphoribosyl pyrophosphate synthetase 1)
- PRXL2C (peroxiredoxin like 2C)
- PSD3 (pleckstrin and Sec7 domain containing 3)
- PSG4 (pregnancy specific beta-1-glycoprotein 4)
- PSG5 (pregnancy specific beta-1-glycoprotein 5)
- REST (RE1 silencing transcription factor)
- RFLNA (refilin A)
- RGMB (repulsive guidance molecule BMP co-receptor b)
- RNF135 (ring finger protein 135)
- RRAD (RRAD, Ras related glycolysis inhibitor and calcium channel regulator)
- SAT2 (spermidine/spermine N1-acetyltransferase family member 2)
- SIGLEC10 (sialic acid binding Ig like lectin 10)
- SLC2A4RG (SLC2A4 regulator)
- SLC35F5 (solute carrier family 35 member F5)
- SLC39A10 (solute carrier family 39 member 10)
- SMG6 (SMG6 nonsense mediated mRNA decay factor)
- SMURF1 (SMAD specific E3 ubiquitin protein ligase 1)
- SPAG16 (sperm associated antigen 16)
- SYDE1 (synapse defective Rho GTPase activating protein 1)
- TANC2 (tetratricopeptide repeat, ankyrin repeat and coiled-coil containing 2)
- TBC1D9 (TBC1 domain family member 9)
- THBS1 (thrombospondin 1)
- THY1 (Thy-1 cell surface antigen)
- TRANK1 (tetratricopeptide repeat and ankyrin repeat containing 1)
- TRMT5 (tRNA methyltransferase 5)
- TTC27 (tetratricopeptide repeat domain 27)
- UBASH3B (ubiquitin associated and SH3 domain containing B)
- UNC5C (unc-5 netrin receptor C)
- USP37 (ubiquitin specific peptidase 37)
- WASHC2C (WASH complex subunit 2C)
- WNT5B (Wnt family member 5B)
- ZBTB25 (zinc finger and BTB domain containing 25)
- ZC3H12D (zinc finger CCCH-type containing 12D)
- ZFPM2 (zinc finger protein, FOG family member 2)
- ZNF548 (zinc finger protein 548)
- ZNF696 (zinc finger protein 696)
- ZXDB (zinc finger X-linked duplicated B)

Gene list: SKHEP1 LIVER TenPx02
